PMC11215092__F1
Homo sapiens, Harmonizome dataset PFOCR Pathway Figure Associations 2024

Molecular pathways and targeted therapies in head and neck cancers pathogenesis (Pathway Figure Optical Character Recognition, )

Study: PMC11215092
Link: https://pfocr.wikipathways.org/figures/PMC11215092__F1.html
Set type: pathway
Association: protein-pathway associations extracted from figures in published literature
Measurement: association by literature curation

Genes (18):
AXIN1 STAT3 EP300 WWC3 GRB2 EGFR MTOR AXIN2 FBXW7 JUN LRP6 CREBBP LRP5 CTNNB1 LATS1 MST1 PTEN MYC
